Organism: Sus scrofa
Source: Gene Ontology annotations
Aspect: biological process
Evidence codes: IEA electronic annotation; ISS sequence or structural similarity

Genes annotated directly (2):
- ARG2 (arginase 2): involved in, IEA
- F2R (coagulation factor II thrombin receptor): involved in, ISS

Further genes annotated to more specific terms (39):
- TLR6 (toll like receptor 6)
- ELF4 (E74 like ETS transcription factor 4)
- TNFAIP3 (TNF alpha induced protein 3)
- TNF (tumor necrosis factor)
- A0A8D1E428
- IL6 (interleukin 6)
- PYCARD (PYD and CARD domain containing)
- GSDMD (gasdermin D)
- SERPINB1 (serpin family B member 1)
- HSPB1 (heat shock protein family B (small) member 1)
- AGER (advanced glycosylation end-product specific receptor)
- P2RX7 (purinergic receptor P2X 7)
- TLR8 (toll like receptor 8)
- GLTPD2 (glycolipid transfer protein domain containing 2)
- ISL1 (ISL LIM homeobox 1)
- WNT5A (Wnt family member 5A)
- GBP5 (guanylate binding protein 5)
- GHSR (growth hormone secretagogue receptor)
- TYROBP (transmembrane immune signaling adaptor TYROBP)
- USP50 (ubiquitin specific peptidase 50)
- PML (PML nuclear body scaffold)
- MALT1 (MALT1 paracaspase)
- TRIM16 (tripartite motif containing 16)
- ARRB2 (arrestin beta 2)
- INAVA (innate immunity activator)
- TREM2 (triggering receptor expressed on myeloid cells 2)
- CLEC7A (C-type lectin domain containing 7A)
- MYD88 (MYD88 innate immune signal transduction adaptor)
- TLR4 (toll like receptor 4)
- F2RL1 (F2R like trypsin receptor 1)
- CASP1 (caspase 1)
- APP (amyloid beta precursor protein)
- AZU1 (azurocidin 1)
- GHRL (ghrelin and obestatin prepropeptide)
- RIPK2 (receptor interacting serine/threonine kinase 2)
- EGR1 (early growth response 1)
- JAK2 (Janus kinase 2)
- CCL3L1 (chemokine (C-C motif) ligand 3-like 1)
- PANX1 (pannexin 1)

GO term: regulation of interleukin-1 beta production
Any process that modulates the frequency, rate, or extent of interleukin-1 beta production.
Identifier: GO:0032651
Synonyms: regulation of IL-1 beta production
Parent terms: is a regulation of interleukin-1 production
Regulates: regulates interleukin-1 beta production
Child terms with annotated genes: negative regulation of interleukin-1 beta production (9); positive regulation of interleukin-1 beta production (30)
